Stenosis of the medullary cavity of the long bones
Homo sapiens, Human Phenotype Ontology gene annotations

Identifier: HP:0100254
Parent terms: is a Abnormality of the medullary cavity of the long bones

Genes with this phenotype in their diseases (3):
- FAM111A (FAM111 trypsin like peptidase A): Autosomal dominant Kenny-Caffey syndrome (ORPHA:93325, very frequent)
- MTAP (methylthioadenosine phosphorylase): diaphyseal medullary stenosis-bone malignancy syndrome (OMIM:112250)
- TBCE (tubulin folding cofactor E): Autosomal recessive Kenny-Caffey syndrome (ORPHA:93324, frequent)
